GO term: immune response-regulating signaling pathway
Species: Bos taurus
Database: Gene Ontology annotations
Description: The cascade of processes by which a signal interacts with a receptor, causing a change in the level or activity of a second messenger or other downstream target, and ultimately leading to the activation, perpetuation, or inhibition of an immune response.
Identifier: GO:0002764
Synonyms: immune response-regulating signalling pathway
Parent terms: is a signal transduction; is a regulation of immune response
Child terms with annotated genes: immune response-activating signaling pathway (154); immune response-inhibiting signal transduction (10); immune response-regulating cell surface receptor signaling pathway (132)
Aspect: biological process
Evidence codes: IEA electronic annotation; ISS sequence or structural similarity

Genes annotated directly (2):
- CTSH (cathepsin H): involved in, ISS
- LAT2 (linker for activation of T cells family member 2): involved in, IEA

Further genes annotated to more specific terms (175):
A0A3Q1LRK4 A0A3Q1LWA7 A0A3Q1M4A5 A0AAA9SGW7 ABL1 AKT1 ALPK1 BAG6 BCAR1 BLK BLNK BMX BTLA BTN1A1 C3 C3AR1 C5AR1 C5AR2 CD14 CD19 CD247 CD274 CD276 CD28 CD300LB
CD300LF CD3E CD3G CD4 CD40 CD79A CD8A CGAS CHADL CLEC12B CLEC7A CMKLR1 CTLA4 DDX41 DENND1B DHX58 E1BIH3 E1BNM1 ECSIT EIF2B1 EIF2B2 EIF2B3 EIF2B4 EIF2B5 FCAR
FCER1G FCGR1A FCGR2A FCGR2B FCGR3A FCHO1 FCMR FER FYB2 FYN G5E5B4 GATA3 GPLD1 GPR33 GRB2 HAVCR2 HMGB1 IFIH1 IFNG INAVA IRAK1 IRAK4 IRF3 IRF5 IRF7
KIR3DL2 KIR3DS1 KIT KLHL6 KLRC1 KLRD1 LACC1 LAT LAX1 LBP LCK LCP2 LOC100848575 LOC100852061 LOC101905403 LOC504295 LOC513869 LOC617565 LY96 LYN MALT1 MAPKAPK2 MAPKAPK3 MAVS MBL2
MEF2C MOG MS4A1 MYD88 MYO1G NCKAP1L NCR1 NFAM1 NFKBIZ NKG2C NLRP1 NLRP3 NMI NOD1 NOD2 NR1H4 NR4A3 OTULIN PIGR PLCG2 PLEKHA1 PRAM1 PRKCB PRKCE PRKD2
PTPN22 PTPRC PYCARD RAB11FIP2 RBCK1 RC3H1 RC3H2 RELA RGCC RIPK2 RNF135 RNF144A RNF31 RNF34 S100A14 SH2B2 SKAP1 STING1 STOML2 SYK TBK1 TEC THEMIS TICAM1 TICAM2
TIFA TIFAB TIRAP TLR10 TLR2 TLR3 TLR4 TLR5 TLR6 TLR7 TLR8 TLR9 TMIGD2 TNFRSF21 TNIP2 TRAF3IP3 TRAF6 TXK TYROBP UNC93B1 VAV1 VAV3 WNK1 ZAP70 ZC3H12A
